Organism: Homo sapiens
Source: Gene Ontology annotations
Aspect: biological process
Evidence codes: IC inferred by curator

Genes annotated directly (1):
- CPSF1 (cleavage and polyadenylation specific factor 1): involved in, IC PMID:7590244

Further genes annotated to more specific terms (20):
XRN2, PAPOLG, PAPOLA, SSU72L3, TUT1, CPSF3, CPSF6, SSU72L2, CPSF7, SSU72L1, SSU72L6, PCF11, SSU72L5, ZCCHC8, NUDT21, SSU72, CSTF3, SSU72L4, PAPOLB, RBBP6

GO term: co-transcriptional RNA 3'-end processing, cleavage and polyadenylation pathway
Any process involved in transcription termination-coupled 3' processing of RNA polymerase II RNA transcripts by 3' end cleavage and addition of a poly(A) tail.
Identifier: GO:0180012
Synonyms: cotranscriptional 3'-end processing of RNA polymerase II transcripts
Parent terms: is a RNA 3'-end processing
Child terms with annotated genes: co-transcriptional mRNA 3'-end processing, cleavage and polyadenylation pathway (19); co-transcriptional lncRNA 3' end processing, cleavage and polyadenylation pathway (1)
